Factor: MCM7 (minichromosome maintenance complex component 7) (part 2 of 5)
Species: Homo sapiens
Database: GTRD 20.06
Method: at least one ChIP-seq meta-cluster of the factor in the promoter, -1000 to +100 bp from the transcription start site

Bound genes, continued:
CP, CPA1, CPAMD8, CPB1, CPD, CPEB2, CPEB2-DT, CPEB4, CPED1, CPLANE1, CPLX2, CPN1, CPN2, CPNE1, CPNE2, CPNE6, CPNE7, CPNE8, CPPED1, CPS1, CPSF1, CPSF4, CPT1A, CPT1B, CPT1C,
CPT2, CPVL-AS2, CPXM2, CR848007.1, CR936218.1, CRACDL, CRADD, CRADD-AS1, CRAT, CRB1, CRB2, CREB1, CREB3, CREB3L1, CREB3L3, CREB3L4, CREB5, CREBBP, CREBZF, CRELD2, CREM, CRHBP, CRHR1, CRIM1, CRIM1-DT,
CRIP2, CRIP3, CRIPT, CRISP2, CRISPLD1, CRISPLD2, CRK, CRKL, CRLF1, CRLF3, CRMP1, CROCC, CROCC2, CROT, CRPP1, CRPPA-AS1, CRTAM, CRTAP, CRTC2, CRTC3, CRTC3-AS1, CRX, CRY1, CRYAB, CRYBA1,
CRYBA4, CRYBB1, CRYBB2P1, CRYBG2, CRYBG3, CRYGN, CRYGS, CRYZ, CRYZL1, CS, CSAD, CSDC2, CSDE1, CSE1L, CSE1L-DT, CSF1, CSF2, CSF2RBP1, CSF3R, CSGALNACT2-DT, CSHL1, CSK, CSMD3, CSNK1A1, CSNK1D,
CSNK1E, CSNK1G1, CSNK1G2, CSNK2A2, CSNK2B, CSPG4BP, CSRNP2, CSRP1, CST1, CST2, CST3, CST4, CST9, CSTF1, CSTP1, CT47C1, CT75, CTAGE12P, CTBP1, CTBS, CTC1, CTCF, CTDNEP1, CTDP1, CTDP1-DT,
CTDSP1, CTDSP2, CTDSPL, CTDSPL2, CTF1, CTH, CTHRC1, CTNNA1, CTNNA2, CTNNAL1, CTNNB1, CTNNBIP1-AS1, CTNND1, CTNND2, CTNS, CTPS1, CTRB2, CTSA, CTSB, CTSC, CTSD, CTSE, CTSH, CTSZ, CTTNBP2,
CTTNBP2NL, CTU2, CU104787.1, CUBN, CUBNP1, CUEDC1, CUL3, CUL9, CUTA, CUTALP, CUX1, CUZD1, CWC27, CX3CL1, CX3CR1, CXCR2, CXCR4, CXCR6, CXorf65, CXXC1, CXXC1P1, CXXC4, CXXC5, CYB561, CYB5B,
CYB5D1, CYB5D2, CYB5R5, CYBA, CYBC1, CYCS, CYCSP52, CYCSP53, CYFIP2, CYGB, CYMP, CYMP-AS1, CYP11A1, CYP17A1, CYP17A1-AS1, CYP1B1, CYP1D1P, CYP24A1, CYP26A1, CYP26B1, CYP27B1, CYP2A6, CYP2AB1P, CYP2B6, CYP2E1,
CYP2F1, CYP2T1P, CYP2U1, CYP3A5, CYP46A1, CYP4A43P, CYP4A44P, CYP4B1, CYP4F11, CYP4F3, CYP4F44P, CYP4F8, CYP4Z2P, CYRIA, CYRIB, CYSTM1, CYTH2, CYTH3, CYTH4, CYTIP, D21S2088E, D2HGDH, DAAM1, DAAM2, DAB1,
DAB2, DACH1, DACT2, DACT3-AS1, DAD1, DAO, DAOA-AS1, DAP-DT, DAP3, DAPK1, DAPK2, DAPK3, DARS1-AS1, DAXX, DAZAP1, DAZAP2, DBF4, DBF4B, DBH-AS1, DBI, DBNDD1, DCAF10, DCAF11, DCAF12, DCAF13,
DCAF15, DCAF17, DCAF5, DCAF6, DCAF8, DCAKD, DCBLD2, DCDC1, DCDC2, DCHS1, DCLK2, DCP1B, DCP2, DCPH1, DCST1, DCST1-AS1, DCST2, DCT, DCTN1, DCTN2, DCTN3, DCTN4, DCTN5, DCTPP1, DCUN1D1,
DCUN1D4, DCUN1D5, DCXR, DCXR-DT, DDAH1, DDB1, DDB2, DDC, DDERMMAL, DDHD1, DDHD1-DT, DDHD2, DDI2, DDIAS, DDIT3, DDOST, DDR1, DDR2, DDRGK1, DDX17, DDX18, DDX19B, DDX21, DDX23, DDX24,
DDX25, DDX27, DDX28, DDX31, DDX39B, DDX39B-AS1, DDX3X, DDX41, DDX43, DDX43P3, DDX46, DDX49, DDX5, DDX50, DDX54, DDX59, DDX59-AS1, DDX60, DEDD, DEDD2, DEF6, DEFA6, DEFA8P, DEFA9P, DEFB118,
DEFB124, DEFB134, DEFB135, DEGS1, DELE1, DENND1A, DENND1C, DENND2A, DENND2B, DENND3, DENND4B, DENND4C, DENND5A, DENND5B, DENND5B-AS1, DENND6A, DENND6A-DT, DENND6B, DEPDC7, DERL2, DERL3, DES, DESI1, DESI2, DEUP1,
DFFBP1, DGAT1, DGAT2, DGAT2-DT, DGCR5, DGCR8, DGKA, DGKB, DGKD, DGKE, DGKK, DGKQ, DGKZ, DGLUCY, DGUOK, DGUOK-AS1, DHDDS, DHH-AS1, DHPS, DHRS1, DHRS11, DHRS13, DHRS4L2, DHRS9, DHX16,
DHX30, DHX34, DHX35, DHX38, DHX40, DHX58, DIAPH1, DIAPH2, DIAPH3, DIO2-AS1, DIO3, DIO3OS, DIP2A, DIPK2A, DIS3, DISP2, DISP3, DIXDC1, DKFZP434A062, DKK1, DKK3, DKKL1, DLD, DLEC1, DLG1,
DLG1-AS1, DLG2, DLG3, DLG4, DLG5, DLGAP2, DLGAP3, DLGAP4, DLGAP5, DLK2, DLL3, DLX1, DLX4, DLX6, DMAC1, DMAC2, DMAC2L, DMAP1, DMBT1, DMGDH, DMKN, DMPK, DMRT2, DMRTB1, DMTN,
DMWD, DNAAF1, DNAAF10, DNAAF19, DNAAF3, DNAAF5, DNAAF8, DNAH10, DNAH11, DNAH14, DNAH17, DNAH2, DNAH5, DNAH5-AS1, DNAH8, DNAI4, DNAJA4, DNAJA4-DT, DNAJB12, DNAJB13, DNAJB14, DNAJB2, DNAJB5, DNAJB6P6, DNAJB6P8,
DNAJB7, DNAJB8, DNAJB8-AS1, DNAJB9, DNAJC1, DNAJC10, DNAJC11, DNAJC13, DNAJC14, DNAJC17, DNAJC18, DNAJC19, DNAJC21, DNAJC24, DNAJC30, DNAJC6, DNAJC7, DNASE1, DNASE2B, DNHD1, DNM1, DNM1L, DNM2, DNMT1, DNMT3A,
DNMT3B, DNMT3L, DNPEP, DNTTIP1, DNTTIP2, DOC2A, DOCK10, DOCK11P1, DOCK2, DOCK4, DOCK5, DOCK6, DOCK9, DOHH, DOK4, DOK7, DOP1B, DOT1L, DPCD, DPEP1, DPEP2, DPF1, DPF2, DPH5, DPH5-DT,
DPH6-DT, DPH7, DPP3, DPP6, DPP7, DPP8, DPP9, DPP9-AS1, DPY19L2P2, DPY19L2P4, DPY19L2P5, DPY30, DPYSL3, DR1, DRAM1, DRAP1, DRAXIN, DRC10, DRC11, DRC11L, DRC4, DRC5, DRC8, DRC9, DRD2,
DROSHA, DSCAML1, DSCC1, DSE, DSG1-AS1, DSN1, DSP, DSP-AS1, DSTNP3, DTD1, DTL, DTNA, DTNB, DTWD1, DTWD2, DTX3, DTX4, DUBR, DUOX1, DUOXA1, DUS2, DUS3L, DUS4L, DUSP1, DUSP10,
DUSP12, DUSP15, DUSP18, DUSP22, DUSP26, DUSP29, DUSP3, DUSP4, DUSP6, DUSP7, DUSP8, DUSP9, DVL1, DVL2, DVL3, DXO, DYDC1, DYM, DYNC1H1, DYNC1LI1, DYNC2I1, DYNLL1, DYNLL2-DT, DYNLT2, DYRK1A,
DYRK1B, DYRK2, DYRK3-AS1, DYRK4, DYSF, E2F1, E2F4, E2F7, E4F1, EAF2, EAPP, EARS2, EBF1, EBF3, EBF4, EBLN3P, EBNA1BP2, ECD, ECE1, ECE1-AS1, ECEL1P2, ECHDC1, ECHDC2, ECI1, ECPAS,
ECSIT, ECT2, EDA2R, EDARADD, EDC3, EDC4, EDDM13, EDEM2, EDF1, EDIL3-DT, EDRF1-DT, EED, EEF1A1, EEF1A1P20, EEF1A1P36, EEF1AKMT3, EEF1D, EEF1DP6, EEF1E1, EEF1G, EEF2K, EEFSEC, EEIG1, EEIG2, EEPD1,
EFCAB10, EFCAB13, EFCAB14-AS1, EFCAB5, EFCAB6, EFCAB6-DT, EFCAB7, EFEMP2, EFHC1, EFHC2, EFHD1, EFL1, EFNA1, EFNA3, EFNB2, EFNB3, EFR3B, EFTUD2, EGFL7, EGFR, EGLN1, EGLN2, EGR1, EGR4, EHBP1,
EHBP1L1, EHD1, EHD2, EHD4, EHHADH, EHMT1, EHMT2, EHMT2-AS1, EI24P1, EI24P6, EID1, EID2, EIF1, EIF1AD, EIF2AK1, EIF2AK4, EIF2B1, EIF2B4, EIF2D, EIF3B, EIF3EP2, EIF3EP3, EIF3EP4, EIF3F, EIF3H,
EIF3I, EIF3L, EIF3M, EIF4A1, EIF4A2, EIF4A3, EIF4E2, EIF4E3, EIF4EBP1, EIF4EBP2, EIF4ENIF1, EIF4G1, EIF4G2, EIF4G3, EIF4H, EIF6, EIPR1, ELAC1, ELAC2, ELAPOR1, ELAVL1, ELAVL2, ELAVL4, ELF2, ELF5,
ELFN2, ELK4, ELL, ELL3, ELMO1, ELMO1-AS1, ELMO2, ELMOD2, ELN, ELOA, ELOA-AS1, ELOC, ELOCP18, ELOF1, ELOVL1, ELP2, ELP3, ELP5, ELSPBP1, EMBP1, EMC1, EMC1-AS1, EMC2, EMC4, EMC7,
EMC9, EMID1, EMILIN3, EML1, EML2, EML3, EML5, EML6, EMP2, EMP3, EMSY, EMSY-DT, EMX1, EMX2, EMX2OS, EN1, ENAH, ENAHP1, ENC1, ENG, ENGASE, ENKD1, ENKUR, ENO1, ENO1-AS1,
ENO2, ENO3, ENOSF1, ENPEP, ENSA, ENSAP1, ENSG00000004866, ENSG00000100101, ENSG00000106540, ENSG00000111671, ENSG00000112541, ENSG00000115239, ENSG00000120709, ENSG00000124224, ENSG00000124593, ENSG00000125514, ENSG00000128438, ENSG00000130201, ENSG00000130703, ENSG00000131885, ENSG00000133808, ENSG00000133961, ENSG00000144785, ENSG00000145391, ENSG00000146521,
ENSG00000148362, ENSG00000156273, ENSG00000157306, ENSG00000159216, ENSG00000162685, ENSG00000162840, ENSG00000163156, ENSG00000163602, ENSG00000164053, ENSG00000166104, ENSG00000167774, ENSG00000168852, ENSG00000170089, ENSG00000170919, ENSG00000171483, ENSG00000173366, ENSG00000174403, ENSG00000174680, ENSG00000175604, ENSG00000176007, ENSG00000176124, ENSG00000176183, ENSG00000176882, ENSG00000177447, ENSG00000177738,
ENSG00000177822, ENSG00000178130, ENSG00000178636, ENSG00000178654, ENSG00000178660, ENSG00000178882, ENSG00000179141, ENSG00000179277, ENSG00000180071, ENSG00000180389, ENSG00000181097, ENSG00000181101, ENSG00000181222, ENSG00000181741, ENSG00000182109, ENSG00000182257, ENSG00000182621, ENSG00000182921, ENSG00000183239, ENSG00000183308, ENSG00000183674, ENSG00000184220, ENSG00000186448, ENSG00000186854, ENSG00000187172,
ENSG00000187812, ENSG00000187870, ENSG00000188086, ENSG00000188223, ENSG00000188365, ENSG00000188460, ENSG00000188850, ENSG00000196295, ENSG00000196395, ENSG00000196433, ENSG00000196605, ENSG00000196741, ENSG00000196933, ENSG00000196951, ENSG00000197099, ENSG00000197182, ENSG00000197670, ENSG00000197692, ENSG00000197912, ENSG00000197943, ENSG00000198106, ENSG00000199691, ENSG00000200084, ENSG00000200243, ENSG00000200783,
ENSG00000200867, ENSG00000201628, ENSG00000201715, ENSG00000203307, ENSG00000203706, ENSG00000203709, ENSG00000204011, ENSG00000204031, ENSG00000204055, ENSG00000204060, ENSG00000204121, ENSG00000204188, ENSG00000204422, ENSG00000204529, ENSG00000204860, ENSG00000205433, ENSG00000205622, ENSG00000205754, ENSG00000206417, ENSG00000206828, ENSG00000211643, ENSG00000211673, ENSG00000211674, ENSG00000211682, ENSG00000211683,
ENSG00000212127, ENSG00000213026, ENSG00000213118, ENSG00000213160, ENSG00000213187, ENSG00000213253, ENSG00000213393, ENSG00000213430, ENSG00000213536, ENSG00000213558, ENSG00000213697, ENSG00000213761, ENSG00000213830, ENSG00000213839, ENSG00000213997, ENSG00000214003, ENSG00000214041, ENSG00000214204, ENSG00000214244, ENSG00000214266, ENSG00000214347, ENSG00000214425, ENSG00000214433, ENSG00000214546, ENSG00000214657,
ENSG00000214743, ENSG00000214796, ENSG00000214886, ENSG00000214900, ENSG00000214904, ENSG00000215002, ENSG00000215034, ENSG00000215094, ENSG00000215154, ENSG00000215156, ENSG00000215158, ENSG00000215184, ENSG00000215223, ENSG00000215296, ENSG00000215418, ENSG00000215447, ENSG00000215452, ENSG00000215478, ENSG00000215483, ENSG00000215493, ENSG00000215838, ENSG00000215878, ENSG00000215905, ENSG00000216621, ENSG00000217004,
ENSG00000217041, ENSG00000217241, ENSG00000217331, ENSG00000217447, ENSG00000217488, ENSG00000217686, ENSG00000217746, ENSG00000217801, ENSG00000218018, ENSG00000218459, ENSG00000218617, ENSG00000218676, ENSG00000218772, ENSG00000218803, ENSG00000219163, ENSG00000219368, ENSG00000219870, ENSG00000220204, ENSG00000220506, ENSG00000220515, ENSG00000221891, ENSG00000222744, ENSG00000222974, ENSG00000223313, ENSG00000223403,
ENSG00000223429, ENSG00000223433, ENSG00000223436, ENSG00000223458, ENSG00000223473, ENSG00000223478, ENSG00000223505, ENSG00000223595, ENSG00000223721, ENSG00000223725, ENSG00000223745, ENSG00000223774, ENSG00000223935, ENSG00000223962, ENSG00000224043, ENSG00000224067, ENSG00000224078, ENSG00000224093, ENSG00000224195, ENSG00000224334, ENSG00000224372, ENSG00000224436, ENSG00000224441, ENSG00000224459, ENSG00000224465,
ENSG00000224466, ENSG00000224471, ENSG00000224616, ENSG00000224620, ENSG00000224662, ENSG00000224671, ENSG00000224713, ENSG00000224727, ENSG00000224764, ENSG00000224786, ENSG00000224806, ENSG00000224808, ENSG00000224816, ENSG00000224869, ENSG00000224887, ENSG00000224916, ENSG00000224962, ENSG00000224968, ENSG00000224987, ENSG00000224988, ENSG00000224993, ENSG00000225011, ENSG00000225022, ENSG00000225053, ENSG00000225078,
ENSG00000225126, ENSG00000225138, ENSG00000225173, ENSG00000225193, ENSG00000225205, ENSG00000225234, ENSG00000225275, ENSG00000225333, ENSG00000225347, ENSG00000225387, ENSG00000225496, ENSG00000225513, ENSG00000225531, ENSG00000225579, ENSG00000225585, ENSG00000225640, ENSG00000225665, ENSG00000225678, ENSG00000225693, ENSG00000225712, ENSG00000225727, ENSG00000225739, ENSG00000225813, ENSG00000225851, ENSG00000225857,
ENSG00000225914, ENSG00000225978, ENSG00000225981, ENSG00000226004, ENSG00000226036, ENSG00000226048, ENSG00000226056, ENSG00000226059, ENSG00000226098, ENSG00000226133, ENSG00000226148, ENSG00000226186, ENSG00000226188, ENSG00000226400, ENSG00000226419, ENSG00000226432, ENSG00000226466, ENSG00000226477, ENSG00000226509, ENSG00000226520, ENSG00000226701, ENSG00000226745, ENSG00000226789, ENSG00000226803, ENSG00000226804,
ENSG00000226819, ENSG00000226822, ENSG00000226825, ENSG00000226900, ENSG00000226912, ENSG00000226942, ENSG00000226961, ENSG00000226973, ENSG00000227018, ENSG00000227028, ENSG00000227036, ENSG00000227062, ENSG00000227078, ENSG00000227133, ENSG00000227138, ENSG00000227160, ENSG00000227163, ENSG00000227198, ENSG00000227262, ENSG00000227300, ENSG00000227398, ENSG00000227432, ENSG00000227492, ENSG00000227508, ENSG00000227540,
ENSG00000227543, ENSG00000227621, ENSG00000227653, ENSG00000227702, ENSG00000227709, ENSG00000227710, ENSG00000227742, ENSG00000227775, ENSG00000227840, ENSG00000227842, ENSG00000227845, ENSG00000227852, ENSG00000227907, ENSG00000227953, ENSG00000228007, ENSG00000228015, ENSG00000228041, ENSG00000228043, ENSG00000228044, ENSG00000228082, ENSG00000228111, ENSG00000228141, ENSG00000228146, ENSG00000228174, ENSG00000228218,
ENSG00000228265, ENSG00000228275, ENSG00000228289, ENSG00000228293, ENSG00000228340, ENSG00000228360, ENSG00000228372, ENSG00000228492, ENSG00000228547, ENSG00000228550, ENSG00000228624, ENSG00000228683, ENSG00000228750, ENSG00000228770, ENSG00000228790, ENSG00000228791, ENSG00000228817, ENSG00000228825, ENSG00000228829, ENSG00000228918, ENSG00000228953, ENSG00000228976, ENSG00000228982, ENSG00000229020, ENSG00000229036,
ENSG00000229086, ENSG00000229101, ENSG00000229106, ENSG00000229140, ENSG00000229213, ENSG00000229388, ENSG00000229400, ENSG00000229401, ENSG00000229407, ENSG00000229466, ENSG00000229468, ENSG00000229530, ENSG00000229539, ENSG00000229567, ENSG00000229582, ENSG00000229652, ENSG00000229715, ENSG00000229862, ENSG00000229961, ENSG00000230003, ENSG00000230021, ENSG00000230026, ENSG00000230051, ENSG00000230084, ENSG00000230104,
ENSG00000230124, ENSG00000230140, ENSG00000230201, ENSG00000230256, ENSG00000230289, ENSG00000230290, ENSG00000230294, ENSG00000230337, ENSG00000230355, ENSG00000230400, ENSG00000230525, ENSG00000230530, ENSG00000230555, ENSG00000230564, ENSG00000230571, ENSG00000230703, ENSG00000230866, ENSG00000230882, ENSG00000230886, ENSG00000230955, ENSG00000230994, ENSG00000231034, ENSG00000231150, ENSG00000231170, ENSG00000231196,
ENSG00000231210, ENSG00000231222, ENSG00000231234, ENSG00000231265, ENSG00000231328, ENSG00000231381, ENSG00000231392, ENSG00000231417, ENSG00000231588, ENSG00000231648, ENSG00000231741, ENSG00000231762, ENSG00000231827, ENSG00000231907, ENSG00000231909, ENSG00000231926, ENSG00000231933, ENSG00000232022, ENSG00000232065, ENSG00000232104, ENSG00000232135, ENSG00000232196, ENSG00000232249, ENSG00000232354, ENSG00000232355,
ENSG00000232369, ENSG00000232445, ENSG00000232515, ENSG00000232528, ENSG00000232595, ENSG00000232600, ENSG00000232668, ENSG00000232702, ENSG00000232815, ENSG00000232823, ENSG00000232874, ENSG00000232903, ENSG00000232912, ENSG00000232917, ENSG00000232925, ENSG00000233008, ENSG00000233073, ENSG00000233081, ENSG00000233098, ENSG00000233183, ENSG00000233203, ENSG00000233211, ENSG00000233216, ENSG00000233225, ENSG00000233246,
ENSG00000233328, ENSG00000233352, ENSG00000233402, ENSG00000233419, ENSG00000233547, ENSG00000233551, ENSG00000233594, ENSG00000233674, ENSG00000233705, ENSG00000233712, ENSG00000233730, ENSG00000233733, ENSG00000233766, ENSG00000233792, ENSG00000233806, ENSG00000233820, ENSG00000233821, ENSG00000233848, ENSG00000233891, ENSG00000233902, ENSG00000233952, ENSG00000234026, ENSG00000234043, ENSG00000234062, ENSG00000234076,
ENSG00000234102, ENSG00000234108, ENSG00000234169, ENSG00000234200, ENSG00000234261, ENSG00000234265, ENSG00000234297, ENSG00000234311, ENSG00000234323, ENSG00000234336, ENSG00000234350, ENSG00000234383, ENSG00000234402, ENSG00000234457, ENSG00000234521, ENSG00000234535, ENSG00000234695, ENSG00000234703, ENSG00000234721, ENSG00000234771, ENSG00000234775, ENSG00000234816, ENSG00000234871, ENSG00000234907, ENSG00000234927,
ENSG00000234967, ENSG00000234999, ENSG00000235021, ENSG00000235032, ENSG00000235035, ENSG00000235044, ENSG00000235050, ENSG00000235062, ENSG00000235079, ENSG00000235105, ENSG00000235121, ENSG00000235137, ENSG00000235159, ENSG00000235189, ENSG00000235214, ENSG00000235267, ENSG00000235280, ENSG00000235282, ENSG00000235308, ENSG00000235316, ENSG00000235354, ENSG00000235432, ENSG00000235617, ENSG00000235628, ENSG00000235665,
ENSG00000235790, ENSG00000235926, ENSG00000235988, ENSG00000236017, ENSG00000236021, ENSG00000236118, ENSG00000236124, ENSG00000236200, ENSG00000236208, ENSG00000236244, ENSG00000236261, ENSG00000236269, ENSG00000236278, ENSG00000236281, ENSG00000236312, ENSG00000236380, ENSG00000236388, ENSG00000236407, ENSG00000236480, ENSG00000236491, ENSG00000236583, ENSG00000236604, ENSG00000236658, ENSG00000236677, ENSG00000236698,
ENSG00000236711, ENSG00000236712, ENSG00000236773, ENSG00000236790, ENSG00000236796, ENSG00000236814, ENSG00000236857, ENSG00000236888, ENSG00000236894, ENSG00000236911, ENSG00000236936, ENSG00000236972, ENSG00000237000, ENSG00000237042, ENSG00000237054, ENSG00000237092, ENSG00000237118, ENSG00000237130, ENSG00000237154, ENSG00000237200, ENSG00000237212, ENSG00000237251, ENSG00000237294, ENSG00000237298, ENSG00000237351,
ENSG00000237352, ENSG00000237436, ENSG00000237490, ENSG00000237493, ENSG00000237557, ENSG00000237639, ENSG00000237679, ENSG00000237687, ENSG00000237728, ENSG00000237753, ENSG00000237854, ENSG00000237861, ENSG00000237864, ENSG00000237888, ENSG00000237926, ENSG00000237934, ENSG00000237938, ENSG00000237940, ENSG00000237945, ENSG00000238001, ENSG00000238042, ENSG00000238045, ENSG00000238049, ENSG00000238066, ENSG00000238164,
ENSG00000238199, ENSG00000238249, ENSG00000239203, ENSG00000239510, ENSG00000239719, ENSG00000239736, ENSG00000239763, ENSG00000239792, ENSG00000239881, ENSG00000240006, ENSG00000240050, ENSG00000240063, ENSG00000240219, ENSG00000240298, ENSG00000240338, ENSG00000240419, ENSG00000240429, ENSG00000240520, ENSG00000240535, ENSG00000240673, ENSG00000240759, ENSG00000240761, ENSG00000240790, ENSG00000240813, ENSG00000240875,
ENSG00000240919, ENSG00000241057, ENSG00000241134, ENSG00000241211, ENSG00000241257, ENSG00000241334, ENSG00000241489, ENSG00000241493, ENSG00000241539, ENSG00000241547, ENSG00000241690, ENSG00000241721, ENSG00000241767, ENSG00000241985, ENSG00000241990, ENSG00000242062, ENSG00000242162, ENSG00000242242, ENSG00000242292, ENSG00000242324, ENSG00000242390, ENSG00000242444, ENSG00000242507, ENSG00000242602, ENSG00000242640,
ENSG00000242686, ENSG00000242736, ENSG00000242759, ENSG00000242797, ENSG00000243022, ENSG00000243024, ENSG00000243085, ENSG00000243167, ENSG00000243193, ENSG00000243498, ENSG00000243501, ENSG00000243531, ENSG00000243705, ENSG00000243766, ENSG00000243995, ENSG00000244142, ENSG00000244300, ENSG00000244560, ENSG00000244573, ENSG00000244676, ENSG00000244879, ENSG00000245059, ENSG00000245156, ENSG00000245526, ENSG00000245552,
ENSG00000245750, ENSG00000245768, ENSG00000245904, ENSG00000246263, ENSG00000246560, ENSG00000246575, ENSG00000246851, ENSG00000246889, ENSG00000246898, ENSG00000247199, ENSG00000247324, ENSG00000247735, ENSG00000247844, ENSG00000248101, ENSG00000248126, ENSG00000248138, ENSG00000248161, ENSG00000248216, ENSG00000248222, ENSG00000248245, ENSG00000248275, ENSG00000248286, ENSG00000248349, ENSG00000248461, ENSG00000248471,
ENSG00000248491, ENSG00000248493, ENSG00000248539, ENSG00000248587, ENSG00000248591, ENSG00000248652, ENSG00000248668, ENSG00000248702, ENSG00000248705, ENSG00000248708, ENSG00000248821, ENSG00000248846, ENSG00000248861, ENSG00000248873, ENSG00000248993, ENSG00000249002, ENSG00000249031, ENSG00000249069, ENSG00000249085, ENSG00000249092, ENSG00000249112, ENSG00000249141, ENSG00000249149, ENSG00000249203, ENSG00000249206,
ENSG00000249210, ENSG00000249226, ENSG00000249240, ENSG00000249266, ENSG00000249301, ENSG00000249302, ENSG00000249330, ENSG00000249360, ENSG00000249406, ENSG00000249453, ENSG00000249516, ENSG00000249519, ENSG00000249565, ENSG00000249572, ENSG00000249582, ENSG00000249599, ENSG00000249669, ENSG00000249673, ENSG00000249689, ENSG00000249738, ENSG00000249773, ENSG00000249774, ENSG00000249786, ENSG00000249819, ENSG00000249898,
ENSG00000250099, ENSG00000250105, ENSG00000250106, ENSG00000250145, ENSG00000250231, ENSG00000250250, ENSG00000250282, ENSG00000250332, ENSG00000250346, ENSG00000250400, ENSG00000250409, ENSG00000250508, ENSG00000250519, ENSG00000250560, ENSG00000250587, ENSG00000250619, ENSG00000250622, ENSG00000250634, ENSG00000250644, ENSG00000250645, ENSG00000250654, ENSG00000250666, ENSG00000250705, ENSG00000250711, ENSG00000250767,
ENSG00000250770, ENSG00000250816, ENSG00000250850, ENSG00000250860, ENSG00000250891, ENSG00000250900, ENSG00000250923, ENSG00000250938, ENSG00000250984, ENSG00000251018, ENSG00000251108, ENSG00000251131, ENSG00000251148, ENSG00000251151, ENSG00000251162, ENSG00000251187, ENSG00000251204, ENSG00000251209, ENSG00000251215, ENSG00000251250, ENSG00000251298, ENSG00000251304, ENSG00000251322, ENSG00000251396, ENSG00000251411,
ENSG00000251445, ENSG00000251450, ENSG00000251484, ENSG00000251518, ENSG00000251529, ENSG00000251548, ENSG00000251550, ENSG00000252011, ENSG00000252139, ENSG00000252839, ENSG00000252850, ENSG00000253111, ENSG00000253178, ENSG00000253181, ENSG00000253218, ENSG00000253232, ENSG00000253258, ENSG00000253266, ENSG00000253269, ENSG00000253290, ENSG00000253348, ENSG00000253465, ENSG00000253477, ENSG00000253546, ENSG00000253553,
ENSG00000253563, ENSG00000253569, ENSG00000253582, ENSG00000253590, ENSG00000253603, ENSG00000253615, ENSG00000253618, ENSG00000253631, ENSG00000253660, ENSG00000253666, ENSG00000253669, ENSG00000253691, ENSG00000253695, ENSG00000253707, ENSG00000253720, ENSG00000253794, ENSG00000253798, ENSG00000253799, ENSG00000253820, ENSG00000253852, ENSG00000253889, ENSG00000253894, ENSG00000253913, ENSG00000253930, ENSG00000253940,
ENSG00000253963, ENSG00000253978, ENSG00000254010, ENSG00000254027, ENSG00000254054, ENSG00000254066, ENSG00000254067, ENSG00000254119, ENSG00000254134, ENSG00000254183, ENSG00000254223, ENSG00000254225, ENSG00000254240, ENSG00000254308, ENSG00000254313, ENSG00000254388, ENSG00000254453, ENSG00000254455, ENSG00000254483, ENSG00000254537, ENSG00000254554, ENSG00000254555, ENSG00000254601, ENSG00000254616, ENSG00000254673,
ENSG00000254687, ENSG00000254728, ENSG00000254732, ENSG00000254755, ENSG00000254762, ENSG00000254812, ENSG00000254854, ENSG00000254860, ENSG00000254887, ENSG00000254897, ENSG00000254935, ENSG00000254966, ENSG00000254988, ENSG00000255007, ENSG00000255073, ENSG00000255085, ENSG00000255091, ENSG00000255094, ENSG00000255122, ENSG00000255123, ENSG00000255136, ENSG00000255144, ENSG00000255145, ENSG00000255149, ENSG00000255198,
ENSG00000255226, ENSG00000255236, ENSG00000255292, ENSG00000255313, ENSG00000255318, ENSG00000255326, ENSG00000255330, ENSG00000255376, ENSG00000255439, ENSG00000255507, ENSG00000255508, ENSG00000255513, ENSG00000255517, ENSG00000255518, ENSG00000255546, ENSG00000255552, ENSG00000255568, ENSG00000255581, ENSG00000255585, ENSG00000255663, ENSG00000255672, ENSG00000255679, ENSG00000255725, ENSG00000255730, ENSG00000255786,
ENSG00000255864, ENSG00000255947, ENSG00000255951, ENSG00000255965, ENSG00000256073, ENSG00000256081, ENSG00000256100, ENSG00000256128, ENSG00000256164, ENSG00000256171, ENSG00000256280, ENSG00000256283, ENSG00000256343, ENSG00000256353, ENSG00000256377, ENSG00000256407, ENSG00000256514, ENSG00000256557, ENSG00000256630, ENSG00000256637, ENSG00000256646, ENSG00000256721, ENSG00000256725, ENSG00000256742, ENSG00000256774,
ENSG00000256843, ENSG00000256902, ENSG00000256906, ENSG00000256943, ENSG00000256948, ENSG00000256950, ENSG00000256984, ENSG00000257048, ENSG00000257087, ENSG00000257125, ENSG00000257129, ENSG00000257135, ENSG00000257155, ENSG00000257271, ENSG00000257336, ENSG00000257384, ENSG00000257390, ENSG00000257405, ENSG00000257433, ENSG00000257488, ENSG00000257512, ENSG00000257520, ENSG00000257545, ENSG00000257576, ENSG00000257649,
ENSG00000257657, ENSG00000257681, ENSG00000257683, ENSG00000257718, ENSG00000257800, ENSG00000258017, ENSG00000258082, ENSG00000258101, ENSG00000258120, ENSG00000258186, ENSG00000258301, ENSG00000258304, ENSG00000258311, ENSG00000258325, ENSG00000258357, ENSG00000258380, ENSG00000258399, ENSG00000258446, ENSG00000258452, ENSG00000258465, ENSG00000258474, ENSG00000258509, ENSG00000258519, ENSG00000258615, ENSG00000258620,
ENSG00000258626, ENSG00000258633, ENSG00000258658, ENSG00000258665, ENSG00000258666, ENSG00000258677, ENSG00000258679, ENSG00000258680, ENSG00000258740, ENSG00000258744, ENSG00000258754, ENSG00000258759, ENSG00000258764, ENSG00000258826, ENSG00000258973, ENSG00000258982, ENSG00000259050, ENSG00000259059, ENSG00000259060, ENSG00000259068, ENSG00000259099, ENSG00000259108, ENSG00000259109, ENSG00000259115, ENSG00000259137,
ENSG00000259164, ENSG00000259215, ENSG00000259227, ENSG00000259239, ENSG00000259241, ENSG00000259246, ENSG00000259251, ENSG00000259287, ENSG00000259322, ENSG00000259347, ENSG00000259348, ENSG00000259370, ENSG00000259404, ENSG00000259421, ENSG00000259450, ENSG00000259475, ENSG00000259489, ENSG00000259522, ENSG00000259564, ENSG00000259595, ENSG00000259603, ENSG00000259609, ENSG00000259635, ENSG00000259641, ENSG00000259655,
ENSG00000259675, ENSG00000259677, ENSG00000259700, ENSG00000259707, ENSG00000259717, ENSG00000259725, ENSG00000259786, ENSG00000259788, ENSG00000259826, ENSG00000259832, ENSG00000259863, ENSG00000259864, ENSG00000259867, ENSG00000259897, ENSG00000259925, ENSG00000259943, ENSG00000259953, ENSG00000260007, ENSG00000260018, ENSG00000260051, ENSG00000260101, ENSG00000260103, ENSG00000260148, ENSG00000260174, ENSG00000260233
